age related macular degeneration 7
Xenopus laevis, Alliance of Genome Resources disease annotations

An age related macular degeneration conferred by variation in the HTRA1 gene on chromosome 10q26.

Identifier: DOID:0110019
Synonyms: ARMD7
Parent terms: is a age related macular degeneration
Evidence codes: IEA electronic annotation

Associated genes (6):
- c3.L (complement C3 L homeolog): implicated via orthology, IEA based on C3 (Hsa)
- c3.S (complement C3 S homeolog): implicated via orthology, IEA based on C3 (Hsa)
- cfb.L (complement factor B L homeolog): implicated via orthology, IEA based on CFB (Hsa)
- cfb.S (complement factor B S homeolog): implicated via orthology, IEA based on CFB (Hsa)
- htra1.L (htra serine peptidase 1 L homeolog): implicated via orthology, IEA based on HTRA1 (Hsa)
- htra1.S (htra serine peptidase 1 S homeolog): implicated via orthology, IEA based on HTRA1 (Hsa)
